Bend3 (BEN domain containing 3)
Mus musculus, TransmiR v3, ChIP-seq

Level 1: binding at a predicted promoter (10):
mmu-mir-101c mmu-mir-1191b mmu-mir-1931 mmu-mir-219a-1 mmu-mir-3083 mmu-mir-497b mmu-mir-6546 mmu-mir-7077 mmu-mir-7078 mmu-mir-7a-1

Level 2: binding at a promoter supported by high-throughput data (6):
mmu-mir-1936, mmu-mir-219c, mmu-mir-6911, mmu-mir-7054, mmu-mir-760, mmu-mir-7652
